# Multisystem Autoimmune Disease with Facial Dysmorphism

Organism: Homo sapiens
Source: Rat Genome Database disease ontology annotations
Evidence codes: IAGP association of genotype and phenotype

Genes annotated directly (1):
- ITCH (itchy E3 ubiquitin protein ligase): IAGP from ClinVar; IAGP from OMIM; IAGP from ClinVar PMID:20170897; 2 more

Identifier: DOID:9003687
Synonyms: ADMFD; ITCH-RELATED CONDITION; syndromic multisystem autoimmune disease; SYNDROMIC MULTISYSTEM AUTOIMMUNE DISEASE DUE TO ITCH DEFICIENCY
Parent terms: is a autoimmune disease; is a Craniofacial Abnormalities
